Regulator: UTF1 (undifferentiated embryonic cell transcription factor 1)
Species: Homo sapiens
Database: RegNetwork

Targets (1):
CDKN1B
